hypertensive
Homo sapiens, Harmonizome dataset GeneRIF Biological Term Annotations

Set type: biological term
Association: gene-biological term associations from literature-supported statements describing functions of genes
Measurement: association by literature curation

Genes (204):
IFNG, NOX4, HLA-DRB1, MMP9, CCL4, TIMP2, MBL2, HSD11B1, ADM, TNFRSF4, BMP4, HOXA9, TNFRSF1A, GNAI2, AGTR2, ADA, THBD, KYNU, B2M, MAPK14, SERPINB3, SPP1, CDKN2A, SELP, TLR4,
HSD11B2, SLC2A4, VASH1, PPP3CB, HLA-DQB1, BBC3, OSM, TCF7L2, PPP3CA, NAMPT, MMP2, PCSK9, CD40LG, TIMP1, VCAM1, APLN, GGT1, ADRB3, BMP5, GRK4, OLR1, ALPL, CTF1, PPARG, RGS2,
ICAM1, TNFRSF11B, MMP3, PON1, VIPR2, MIR9-2, LRP6, TOR2A, NLRP6, APOB, ADRB2, HMGA1, CHGA, NPFF, CLU, SOD1, APOE, CRP, CDKN2B, F5, GCH1, WNK4, ADRB1, NR3C2, ADD1,
SELE, SERPINE1, CPB2, ADRA1A, NPPB, NOS2, PTH, F3, ENPP1, REN, FLT1, SGK1, HAVCR1, AGT, PTPN1, APOC3, PLA2G7, LOX, MYH9, TGFB1, CXCL12, AVP, NCAM1, RLN1, EDN1,
PGF, CAT, IL1B, RHOA, MTHFR, CYP3A5, RBP4, GSTM1, MTNR1A, LCN2, PSMB8, HMOX1, BMPR2, ADD2, HTR2A, ATP2B4, PTGS2, NPR1, ANXA5, PRCP, TRPC3, NPPA, HSPA8, SCNN1A, CD40,
FAS, MPO, PTGFR, XDH, LEP, GNB3, ACE2, VEGFA, GHRL, ATP6AP2, FAAH, GDF15, IL6, RLN2, SCNN1G, CYP3A4, NPY, VWF, GRK2, CYBA, FGF1, IL6ST, ITGB3, EDNRA, MMP8,
BDKRB2, P2RX7, LEPR, ENPEP, UTS2, CYP7A1, COL3A1, ADIPOQ, RNLS, ACKR3, CCR2, EDNRB, RETN, CCL2, NOS3, DDAH1, CYP2C9, TNF, POSTN, MMP1, GPX1, NPR3, FASN, FGF23, LPL,
SCNN1B, IGF1, TLR6, AGER, ACE, SLC22A12, CETP, AGTR1, CYP11B2, ARHGEF25, LPA, CYP4A11, APLNR, THBS2, VDR, CCN2, HP, TNFSF11, TERT, ST2, BMP7, AQP2, CDH1, MIR126, C1QTNF1,
PLAT, CACNA1C, CYP2C8, MGP
